# regulation of T cell antigen processing and presentation

Organism: Rattus norvegicus
Source: Gene Ontology annotations
Aspect: biological process
Evidence codes: IEA electronic annotation; ISO sequence orthology

Any process that modulates the frequency, rate, or extent of T cell antigen processing and presentation.

Genes annotated directly (1):
- Was (WASP actin nucleation promoting factor): involved in, IEA; ISO

Identifier: GO:0002625
Synonyms: regulation of T lymphocyte antigen processing and presentation; regulation of T-cell antigen processing and presentation; regulation of T-lymphocyte antigen processing and presentation
Parent terms: is a regulation of antigen processing and presentation; is a regulation of T cell mediated immunity
Regulates: regulates T cell antigen processing and presentation
